Organism: Homo sapiens
Source: Gene Ontology annotations
Aspect: cellular component
Evidence codes: IBA biological aspect of ancestor; IDA direct assay; IPI physical interaction

Genes annotated directly (2):
- PNPT1 (polyribonucleotide nucleotidyltransferase 1): part of, IDA PMID:19509288; IPI PMID:19509288; IDA PMID:29967381
- SUPV3L1 (Suv3 like RNA helicase): part of, IDA PMID:19509288; IPI PMID:19509288; IDA PMID:29967381; IBA

GO term: mitochondrial degradosome
A mitochondrial protein complex with 3' to 5' exoribonuclease activity that participates in intron-independent turnover and processing of mitochondrial transcripts. In humans, the mitochondrial degradosome is a pentameric complex, and in yeast it exists as a heterodimer.
Identifier: GO:0045025
Synonyms: mtEXO
Parent terms: is a mitochondrial protein-containing complex; is a exoribonuclease complex
